zinc II ion transmembrane transport (GO:0071577)
Drosophila melanogaster, FlyEnrichr library GO Biological Process 2018

Set type: genes annotated to a Gene Ontology biological process

Genes (13):
- Catsup (Catecholamines up)
- foi (fear-of-intimacy)
- Zip42C
- Zip48C (Zinc/iron regulated transporter-related protein 48C)
- Zip71B (Zinc/iron regulated transporter-related protein 71B)
- Zip88E (Zinc/iron regulated transporter-related protein 88E)
- Zip89B (Zinc/iron regulated transporter-related protein 89B)
- Zip99C (Zinc/iron regulated transporter-related protein 99C)
- ZnT33D (Zinc transporter 33D)
- ZnT35C (Zinc transporter 35C)
- ZnT41F (Zinc transporter 41F)
- ZnT63C (Zinc transporter 63C)
- ZnT77C (Zinc transporter 77C)
